Organism: Mus musculus
Source: TFLink, small-scale evidence

Targets (2):
- Mbp (myelin basic protein): inferred by curator [TRRUST]; PMID 29087512, 10457364
- E2f1 (E2F transcription factor 1): inferred by curator [TRRUST]; PMID 10597240, 29087512

Transcription factor: Pura (purine rich element binding protein A)
